Organism: Homo sapiens
Source: GTRD 20.06 (part 2 of 5)
Method: at least one ChIP-seq meta-cluster of the factor in the promoter, -1000 to +100 bp from the transcription start site

Bound genes, continued:
CUEDC2, CUL1, CUL2, CUL3, CUL4A, CUL4B, CUL5, CUL7, CUL9, CUTA, CUTALP, CUTC, CUX1, CWC15, CWC22, CWC25, CWC27, CWF19L1, CWF19L2, CX3CL1, CXADR, CXCL16, CXCL2, CXCL3, CXCL5,
CXCL8, CXCR4, CXorf38, CXorf58, CXXC1, CXXC4, CXXC5, CXXC5-AS1, CYB561, CYB561A3, CYB561D1, CYB561D2, CYB5A, CYB5B, CYB5D1, CYB5D2, CYB5R1, CYB5R3, CYB5R4, CYB5R5, CYBC1, CYBRD1, CYC1, CYCS, CYFIP1,
CYGB, CYLD, CYP19A1, CYP1A1, CYP1B1, CYP1B1-AS1, CYP20A1, CYP24A1, CYP26B1, CYP27B1, CYP27C1, CYP2E1, CYP2R1, CYP2T1P, CYP2U1, CYP39A1, CYP46A1, CYP4A27P, CYP4F3, CYP4V2, CYP51A1, CYP51A1-AS1, CYREN, CYRIB, CYSRT1,
CYSTM1, CYTH1, CYTH2, CYTH3, CZIB, CZIB-DT, D2HGDH, DAAM1, DAB1, DAB2, DAB2IP, DACT1, DACT3, DACT3-AS1, DAD1, DAG1, DAGLA, DAGLB, DALRD3, DANCR, DAO, DAP, DAP-DT, DAP3, DAPK2,
DAPK3, DARS1, DARS1-AS1, DARS2, DAW1, DAXX, DAZAP1, DAZAP2, DBF4, DBF4B, DBI, DBIL5P, DBNDD2, DBNL, DBP, DBR1, DBT, DCAF1, DCAF11, DCAF12, DCAF13, DCAF15, DCAF16, DCAF17, DCAF4,
DCAF5, DCAF6, DCAF7, DCAF8, DCAKD, DCBLD1, DCBLD2, DCDC1, DCDC2B, DCK, DCLK2, DCLRE1A, DCLRE1B, DCLRE1C, DCP1A, DCP1B, DCP2, DCPH1, DCTD, DCTN1, DCTN2, DCTN3, DCTN4, DCTN5, DCTN6,
DCTN6-DT, DCTPP1, DCUN1D1, DCUN1D2, DCUN1D3, DCUN1D4, DCUN1D5, DCXR, DCXR-DT, DDA1, DDAH1, DDAH2, DDB1, DDB2, DDHD1, DDHD1-DT, DDHD2, DDI2, DDIAS, DDIT3, DDIT4, DDIT4-AS1, DDOST, DDR1, DDR2,
DDX1, DDX10, DDX11, DDX11-AS1, DDX11L10, DDX11L17, DDX11L5, DDX17, DDX18, DDX19A, DDX19A-DT, DDX19B, DDX20, DDX21, DDX23, DDX24, DDX25, DDX27, DDX31, DDX39A, DDX39B, DDX39B-AS1, DDX3X, DDX3Y, DDX41,
DDX42, DDX46, DDX47, DDX49, DDX5, DDX50, DDX51, DDX52, DDX54, DDX55, DDX56, DDX59, DDX59-AS1, DDX6, DDX60, DDX60L, DEAF1, DECR1, DECR2, DEDD, DEDD2, DEF6, DEF8, DEGS1, DEK,
DELE1, DEMA1, DENND10, DENND11, DENND1A, DENND1B, DENND2B, DENND2C, DENND3, DENND3-AS1, DENND4A, DENND4B, DENND4C, DENND5A, DENND5B, DENND5B-AS1, DENND6A, DENND6A-DT, DENND6B, DENR, DEPDC1, DEPDC1B, DEPDC4, DEPDC5, DEPDC7,
DERA, DERL1, DERL2, DESI1, DESI2, DET1, DFFA, DFFB, DGAT1, DGAT2, DGAT2-DT, DGCR2, DGCR6L, DGCR8, DGKA, DGKD, DGKE, DGKG, DGKQ, DGKZ, DGLUCY, DGUOK, DHCR24, DHCR7, DHCR7-DT,
DHDDS, DHFR, DHFR2, DHODH, DHPS, DHRS1, DHRS11, DHRS12, DHRS13, DHRS3, DHRS4-AS1, DHRS4L1, DHRS7, DHRS7B, DHTKD1, DHX15, DHX16, DHX29, DHX30, DHX32, DHX33, DHX34, DHX35, DHX36, DHX37,
DHX38, DHX40, DHX57, DHX58, DHX8, DHX9, DIABLO, DIAPH1, DIAPH1-AS1, DIAPH2, DIAPH3, DICER1, DICER1-AS1, DIDO1, DIMT1, DIO2, DIP2A, DIP2B, DIP2C, DIPK1A, DIPK2A, DIRAS2, DIS3, DIS3L, DIS3L-AS1,
DIS3L2, DISC1, DISP2, DISP3, DIXDC1, DKC1, DKFZP434A062, DKK1, DKK2, DKKL1, DLAT, DLC1, DLD, DLEU2, DLG1, DLG1-AS1, DLG2, DLG4, DLG5, DLGAP4, DLGAP4-AS1, DLGAP5, DLL1, DLL4, DLST,
DLX1, DLX2, DLX2-DT, DLX4, DLX6, DMAC2, DMAC2L, DMAP1, DMGDH, DMKN, DMPK, DMTF1, DMTF1-AS1, DMWD, DMXL1, DMXL2, DNA2, DNAAF1, DNAAF10, DNAAF11, DNAAF19, DNAAF2, DNAAF3, DNAAF4, DNAAF4-CCPG1,
DNAAF5, DNAAF8, DNAAF9, DNAH11, DNAH14, DNAH2, DNAH7, DNAI1, DNAI4, DNAI7, DNAJA1, DNAJA2, DNAJA2-DT, DNAJA3, DNAJB1, DNAJB11, DNAJB12, DNAJB13, DNAJB14, DNAJB2, DNAJB4, DNAJB5, DNAJB5-DT, DNAJB6, DNAJB9,
DNAJC1, DNAJC10, DNAJC11, DNAJC13, DNAJC14, DNAJC16, DNAJC17, DNAJC18, DNAJC19, DNAJC2, DNAJC21, DNAJC24, DNAJC25, DNAJC25-GNG10, DNAJC27, DNAJC27-AS1, DNAJC28, DNAJC3, DNAJC3-DT, DNAJC30, DNAJC4, DNAJC5, DNAJC6, DNAJC7, DNAJC8,
DNAJC9-AS1, DNAL1, DNASE1, DNASE1L1, DNASE1L2, DNASE2, DND1, DNLZ, DNM1, DNM1L, DNM1P46, DNM2, DNM3, DNMBP, DNMT1, DNMT3B, DNPEP, DNPEP-AS1, DNPH1, DNTTIP1, DNTTIP2, DOC2A, DOCK1, DOCK10, DOCK3,
DOCK4, DOCK5, DOCK6, DOCK7, DOCK7-DT, DOCK9, DOHH, DOK1, DOK4, DOK6, DOK7, DOLK, DOLPP1, DONSON, DOP1A, DOP1B, DORIP1, DOT1L, DPAGT1, DPCD, DPEP3, DPF1, DPF2, DPF3, DPH1,
DPH2, DPH3, DPH5, DPH5-DT, DPH6, DPH6-DT, DPH7, DPM1, DPM2, DPM3, DPP3, DPP7, DPP8, DPP9, DPY19L1, DPY19L2, DPY19L2P1, DPY19L2P2, DPY19L2P3, DPY19L2P4, DPY19L3, DPY19L3-DT, DPY19L4, DPY30, DPYD,
DPYS, DPYSL2, DPYSL3, DQX1, DR1, DRAM1, DRAM2, DRAP1, DRC10, DRC11, DRC3, DRC4, DRC5, DRC8, DRC9, DRD1, DRD2, DRG1, DRG2, DROSHA, DSC3, DSCC1, DSE, DSN1, DSP,
DSP-AS1, DST, DSTN, DSTYK, DTD1, DTD2, DTL, DTNB, DTNBP1, DTWD1, DTWD2, DTX3L, DTX4, DTYMK, DUBR, DUS1L, DUS2, DUS3L, DUS4L, DUSP1, DUSP10, DUSP11, DUSP12, DUSP13B, DUSP14,
DUSP16, DUSP18, DUSP22, DUSP23, DUSP28, DUSP3, DUSP5, DUSP6, DUSP7, DUSP8, DUT, DUT-AS1, DVL1, DVL2, DVL3, DXO, DYM, DYNC1H1, DYNC1I2, DYNC1LI1, DYNC1LI2, DYNC1LI2-DT, DYNC2H1, DYNC2I1, DYNC2I2,
DYNC2LI1, DYNLL1, DYNLL2-DT, DYNLRB1, DYNLRB2, DYNLT1, DYNLT2, DYNLT2B, DYNLT3, DYNLT4, DYRK1A, DYRK1B, DYRK2, DYRK3, DYRK3-AS1, DYRK4, DZANK1, DZIP1, DZIP1L, DZIP3, E2F1, E2F2, E2F3, E2F4, E2F5,
E2F6, E2F7, E4F1, EAF1, EAF2, EAPP, EARS2, EBAG9, EBF2, EBI3, EBLN3P, EBNA1BP2, EBP, EBPL, ECD, ECE1, ECE2, ECH1, ECHDC1, ECHDC2, ECHS1, ECI1, ECI2, ECPAS, ECSIT,
ECT2, EDC3, EDC4, EDEM1, EDEM2, EDEM3, EDF1, EDIL3, EDIL3-DT, EDN1, EDN2, EDRF1, EDRF1-DT, EEA1, EED, EEF1A1, EEF1A1P23, EEF1A2, EEF1AKMT1, EEF1AKMT2, EEF1AKMT3, EEF1B2, EEF1D, EEF1E1, EEF1G,
EEF2, EEF2K, EEF2KMT, EEFSEC, EEIG1, EEIG2, EEPD1, EFCAB11, EFCAB12, EFCAB13, EFCAB14, EFCAB5, EFCAB6, EFCAB6-DT, EFCAB7, EFEMP1, EFEMP2, EFHB, EFHC1, EFHD2, EFL1, EFNA1, EFNA3, EFNA4, EFNA4-EFNA3,
EFNA5, EFNB1, EFNB2, EFR3A, EFTUD2, EGFLAM, EGFLAM-AS5, EGFR, EGLN1, EGLN2, EGLN3, EGR1, EGR2, EGR3, EGR4, EHBP1, EHBP1L1, EHD1, EHD2, EHD3, EHD4, EHHADH, EHMT1, EHMT2, EI24,
EI24P6, EID1, EID2B, EID3, EIF1, EIF1AD, EIF1AX, EIF1AY, EIF1B, EIF2A, EIF2AK1, EIF2AK2, EIF2AK3, EIF2AK3-DT, EIF2AK4, EIF2B1, EIF2B2, EIF2B3, EIF2B4, EIF2B5, EIF2D, EIF2S1, EIF2S2, EIF2S3, EIF3A,
EIF3B, EIF3D, EIF3E, EIF3F, EIF3G, EIF3H, EIF3I, EIF3J, EIF3J-DT, EIF3K, EIF3L, EIF3M, EIF4A1, EIF4A2, EIF4A3, EIF4B, EIF4E, EIF4E2, EIF4EBP1, EIF4EBP2, EIF4EBP3, EIF4ENIF1, EIF4G1, EIF4G2, EIF4G3,
EIF4H, EIF5, EIF5A, EIF5A2, EIF5B, EIF6, EIPR1, ELAC1, ELAC2, ELAPOR1, ELAPOR2, ELAVL1, ELAVL2, ELF1, ELF2, ELF4, ELFN2, ELK1, ELK3, ELK4, ELL, ELL2, ELL3, ELMO2, ELMO3,
ELMOD1, ELMOD2, ELMOD3, ELN, ELN-AS1, ELOA, ELOA-AS1, ELOB, ELOC, ELOF1, ELOVL1, ELOVL2, ELOVL2-AS1, ELOVL4, ELOVL5, ELOVL6, ELOVL7, ELP1, ELP2, ELP3, ELP4, ELP5, ELP6, EMC1, EMC1-AS1,
EMC10, EMC2, EMC3, EMC4, EMC6, EMC7, EMC8, EMC9, EMD, EME1, EME2, EMG1, EMG1-1, EMID1, EMILIN1, EMILIN2, EML1, EML2, EML3, EML4, EML5, EML6, EMP2, EMP3, EMSY,
EMSY-DT, EN1, ENAH, ENC1, ENDOD1, ENDOG, ENDOV, ENGASE, ENHO, ENKD1, ENKUR, ENO1, ENO1-AS1, ENO2, ENO3, ENO4, ENOPH1, ENOSF1, ENOX1, ENOX2, ENPP1, ENPP2, ENPP3, ENPP4, ENSA,
ENSG00000004866, ENSG00000063587, ENSG00000064489, ENSG00000100101, ENSG00000105793, ENSG00000105889, ENSG00000105988, ENSG00000111671, ENSG00000111780, ENSG00000111850, ENSG00000112541, ENSG00000115239, ENSG00000116957, ENSG00000119812, ENSG00000120341, ENSG00000120709, ENSG00000124224, ENSG00000124593, ENSG00000130703, ENSG00000133961, ENSG00000139323, ENSG00000140650, ENSG00000141028, ENSG00000141858, ENSG00000141979,
ENSG00000142539, ENSG00000144455, ENSG00000144785, ENSG00000145075, ENSG00000145391, ENSG00000145979, ENSG00000148362, ENSG00000151067, ENSG00000151327, ENSG00000152926, ENSG00000154874, ENSG00000156273, ENSG00000158169, ENSG00000158747, ENSG00000159216, ENSG00000159239, ENSG00000163156, ENSG00000163602, ENSG00000164053, ENSG00000165121, ENSG00000166272, ENSG00000166848, ENSG00000167774, ENSG00000167807, ENSG00000168746,
ENSG00000168852, ENSG00000169084, ENSG00000169093, ENSG00000170089, ENSG00000170919, ENSG00000171570, ENSG00000172014, ENSG00000174840, ENSG00000175170, ENSG00000176124, ENSG00000176222, ENSG00000176700, ENSG00000176912, ENSG00000176933, ENSG00000177337, ENSG00000177822, ENSG00000178130, ENSG00000178636, ENSG00000178882, ENSG00000180071, ENSG00000180385, ENSG00000181135, ENSG00000181222, ENSG00000182057, ENSG00000182109,
ENSG00000182257, ENSG00000182621, ENSG00000182912, ENSG00000183514, ENSG00000184220, ENSG00000186184, ENSG00000186301, ENSG00000186448, ENSG00000186854, ENSG00000187172, ENSG00000188002, ENSG00000188185, ENSG00000188223, ENSG00000188365, ENSG00000189372, ENSG00000196096, ENSG00000196295, ENSG00000196605, ENSG00000196741, ENSG00000196826, ENSG00000196951, ENSG00000197182, ENSG00000197536, ENSG00000197912, ENSG00000197943,
ENSG00000198106, ENSG00000198948, ENSG00000199719, ENSG00000200084, ENSG00000203321, ENSG00000203441, ENSG00000203497, ENSG00000203546, ENSG00000203706, ENSG00000203709, ENSG00000203761, ENSG00000203804, ENSG00000204060, ENSG00000204194, ENSG00000204685, ENSG00000204709, ENSG00000204860, ENSG00000205464, ENSG00000205534, ENSG00000205794, ENSG00000206120, ENSG00000206145, ENSG00000206828, ENSG00000212127, ENSG00000212978,
ENSG00000213160, ENSG00000213204, ENSG00000213590, ENSG00000213786, ENSG00000213888, ENSG00000213904, ENSG00000214265, ENSG00000214322, ENSG00000214347, ENSG00000214439, ENSG00000214559, ENSG00000214826, ENSG00000214900, ENSG00000214973, ENSG00000215067, ENSG00000215154, ENSG00000215158, ENSG00000215447, ENSG00000215464, ENSG00000215478, ENSG00000215790, ENSG00000215838, ENSG00000215878, ENSG00000216331, ENSG00000216378,
ENSG00000216621, ENSG00000216775, ENSG00000217801, ENSG00000218574, ENSG00000218586, ENSG00000218976, ENSG00000219491, ENSG00000219993, ENSG00000220804, ENSG00000221990, ENSG00000223398, ENSG00000223473, ENSG00000223475, ENSG00000223478, ENSG00000223503, ENSG00000223508, ENSG00000223528, ENSG00000223546, ENSG00000223635, ENSG00000223653, ENSG00000223725, ENSG00000223734, ENSG00000223745, ENSG00000223768, ENSG00000223774,
ENSG00000223797, ENSG00000223799, ENSG00000224032, ENSG00000224040, ENSG00000224043, ENSG00000224086, ENSG00000224157, ENSG00000224167, ENSG00000224311, ENSG00000224318, ENSG00000224358, ENSG00000224361, ENSG00000224418, ENSG00000224441, ENSG00000224467, ENSG00000224505, ENSG00000224579, ENSG00000224616, ENSG00000224647, ENSG00000224677, ENSG00000224727, ENSG00000224786, ENSG00000224888, ENSG00000224897, ENSG00000225138,
ENSG00000225173, ENSG00000225205, ENSG00000225221, ENSG00000225259, ENSG00000225264, ENSG00000225302, ENSG00000225407, ENSG00000225446, ENSG00000225506, ENSG00000225511, ENSG00000225675, ENSG00000225719, ENSG00000225760, ENSG00000225806, ENSG00000225850, ENSG00000225880, ENSG00000225914, ENSG00000225920, ENSG00000225938, ENSG00000225969, ENSG00000225975, ENSG00000225979, ENSG00000225981, ENSG00000226036, ENSG00000226200,
ENSG00000226226, ENSG00000226243, ENSG00000226314, ENSG00000226355, ENSG00000226386, ENSG00000226419, ENSG00000226435, ENSG00000226445, ENSG00000226472, ENSG00000226803, ENSG00000226819, ENSG00000226856, ENSG00000226864, ENSG00000227014, ENSG00000227036, ENSG00000227072, ENSG00000227078, ENSG00000227397, ENSG00000227398, ENSG00000227438, ENSG00000227492, ENSG00000227540, ENSG00000227543, ENSG00000227671, ENSG00000227702,
ENSG00000227706, ENSG00000227775, ENSG00000227790, ENSG00000227803, ENSG00000227934, ENSG00000227946, ENSG00000227959, ENSG00000228015, ENSG00000228043, ENSG00000228065, ENSG00000228144, ENSG00000228175, ENSG00000228201, ENSG00000228236, ENSG00000228265, ENSG00000228274, ENSG00000228288, ENSG00000228293, ENSG00000228323, ENSG00000228327, ENSG00000228340, ENSG00000228350, ENSG00000228393, ENSG00000228432, ENSG00000228485,
ENSG00000228506, ENSG00000228616, ENSG00000228624, ENSG00000228737, ENSG00000228750, ENSG00000228782, ENSG00000228801, ENSG00000228917, ENSG00000228935, ENSG00000228953, ENSG00000229291, ENSG00000229388, ENSG00000229539, ENSG00000229582, ENSG00000229647, ENSG00000229666, ENSG00000229766, ENSG00000229858, ENSG00000229931, ENSG00000229947, ENSG00000229989, ENSG00000230021, ENSG00000230084, ENSG00000230091, ENSG00000230124,
ENSG00000230185, ENSG00000230216, ENSG00000230337, ENSG00000230385, ENSG00000230400, ENSG00000230521, ENSG00000230530, ENSG00000230555, ENSG00000230630, ENSG00000230641, ENSG00000230647, ENSG00000230658, ENSG00000230756, ENSG00000230832, ENSG00000230910, ENSG00000230929, ENSG00000230955, ENSG00000230992, ENSG00000231154, ENSG00000231160, ENSG00000231170, ENSG00000231187, ENSG00000231188, ENSG00000231294, ENSG00000231304,
ENSG00000231441, ENSG00000231529, ENSG00000231566, ENSG00000231584, ENSG00000231711, ENSG00000231770, ENSG00000231793, ENSG00000231840, ENSG00000231856, ENSG00000231881, ENSG00000232022, ENSG00000232065, ENSG00000232098, ENSG00000232104, ENSG00000232202, ENSG00000232298, ENSG00000232350, ENSG00000232406, ENSG00000232412, ENSG00000232480, ENSG00000232504, ENSG00000232698, ENSG00000232788, ENSG00000232903, ENSG00000232912,
ENSG00000233008, ENSG00000233018, ENSG00000233058, ENSG00000233117, ENSG00000233203, ENSG00000233246, ENSG00000233275, ENSG00000233396, ENSG00000233483, ENSG00000233487, ENSG00000233509, ENSG00000233547, ENSG00000233672, ENSG00000233695, ENSG00000233733, ENSG00000233766, ENSG00000233797, ENSG00000233806, ENSG00000233825, ENSG00000233858, ENSG00000233871, ENSG00000233937, ENSG00000234026, ENSG00000234062, ENSG00000234076,
ENSG00000234233, ENSG00000234311, ENSG00000234336, ENSG00000234350, ENSG00000234476, ENSG00000234494, ENSG00000234509, ENSG00000234535, ENSG00000234571, ENSG00000234636, ENSG00000234690, ENSG00000234699, ENSG00000234784, ENSG00000234811, ENSG00000235035, ENSG00000235042, ENSG00000235084, ENSG00000235159, ENSG00000235189, ENSG00000235214, ENSG00000235237, ENSG00000235354, ENSG00000235420, ENSG00000235501, ENSG00000235790,
ENSG00000235910, ENSG00000235944, ENSG00000236021, ENSG00000236153, ENSG00000236164, ENSG00000236200, ENSG00000236240, ENSG00000236269, ENSG00000236318, ENSG00000236333, ENSG00000236354, ENSG00000236514, ENSG00000236519, ENSG00000236527, ENSG00000236591, ENSG00000236617, ENSG00000236677, ENSG00000236751, ENSG00000236816, ENSG00000236869, ENSG00000237004, ENSG00000237021, ENSG00000237054, ENSG00000237236, ENSG00000237259,
ENSG00000237298, ENSG00000237301, ENSG00000237352, ENSG00000237436, ENSG00000237586, ENSG00000237753, ENSG00000237786, ENSG00000237854, ENSG00000237864, ENSG00000237879, ENSG00000237922, ENSG00000237945, ENSG00000237980, ENSG00000238058, ENSG00000238123, ENSG00000238164, ENSG00000238166, ENSG00000238266, ENSG00000238279, ENSG00000238287, ENSG00000238290, ENSG00000238755, ENSG00000239332, ENSG00000239445, ENSG00000239523,
ENSG00000239941, ENSG00000239969, ENSG00000239985, ENSG00000240050, ENSG00000240063, ENSG00000240338, ENSG00000240790, ENSG00000240875, ENSG00000241439, ENSG00000241990, ENSG00000242073, ENSG00000242147, ENSG00000242242, ENSG00000242267, ENSG00000242337, ENSG00000242440, ENSG00000242737, ENSG00000242759, ENSG00000242849, ENSG00000243024, ENSG00000243243, ENSG00000243347, ENSG00000243501, ENSG00000243766, ENSG00000243828,
ENSG00000244036, ENSG00000244265, ENSG00000244300, ENSG00000244513, ENSG00000244560, ENSG00000244573, ENSG00000244619, ENSG00000244879, ENSG00000245059, ENSG00000245322, ENSG00000245526, ENSG00000245552, ENSG00000245694, ENSG00000245750, ENSG00000245768, ENSG00000245904, ENSG00000245910, ENSG00000245958, ENSG00000246250, ENSG00000246263, ENSG00000246323, ENSG00000246334, ENSG00000246560, ENSG00000246596, ENSG00000246889,
ENSG00000246898, ENSG00000247199, ENSG00000247317, ENSG00000247324, ENSG00000247373, ENSG00000247699, ENSG00000247735, ENSG00000248092, ENSG00000248101, ENSG00000248121, ENSG00000248235, ENSG00000248275, ENSG00000248278, ENSG00000248334, ENSG00000248444, ENSG00000248503, ENSG00000248554, ENSG00000248668, ENSG00000248925, ENSG00000248993, ENSG00000248996, ENSG00000249028, ENSG00000249085, ENSG00000249141, ENSG00000249494,
ENSG00000249572, ENSG00000249590, ENSG00000249650, ENSG00000249673, ENSG00000249740, ENSG00000249774, ENSG00000249846, ENSG00000249898, ENSG00000249996, ENSG00000250061, ENSG00000250159, ENSG00000250222, ENSG00000250231, ENSG00000250299, ENSG00000250349, ENSG00000250362, ENSG00000250522, ENSG00000250564, ENSG00000250600, ENSG00000250622, ENSG00000250634, ENSG00000250644, ENSG00000250666, ENSG00000250762, ENSG00000250770,
ENSG00000250825, ENSG00000250929, ENSG00000250938, ENSG00000251003, ENSG00000251015, ENSG00000251131, ENSG00000251151, ENSG00000251161, ENSG00000251298, ENSG00000251396, ENSG00000251445, ENSG00000251484, ENSG00000251537, ENSG00000251583, ENSG00000251604, ENSG00000252211, ENSG00000253013, ENSG00000253125, ENSG00000253133, ENSG00000253258, ENSG00000253320, ENSG00000253330, ENSG00000253390, ENSG00000253395, ENSG00000253552,
ENSG00000253567, ENSG00000253582, ENSG00000253603, ENSG00000253617, ENSG00000253618, ENSG00000253633, ENSG00000253669, ENSG00000253688, ENSG00000253695, ENSG00000253707, ENSG00000253720, ENSG00000253819, ENSG00000253852, ENSG00000253882, ENSG00000253917, ENSG00000254010, ENSG00000254027, ENSG00000254333, ENSG00000254479, ENSG00000254481, ENSG00000254483, ENSG00000254518, ENSG00000254552, ENSG00000254610, ENSG00000254635,
ENSG00000254678, ENSG00000254692, ENSG00000254699, ENSG00000254732, ENSG00000254762, ENSG00000254779, ENSG00000254791, ENSG00000254842, ENSG00000254860, ENSG00000254884, ENSG00000254887, ENSG00000254929, ENSG00000254973, ENSG00000254992, ENSG00000255045, ENSG00000255050, ENSG00000255073, ENSG00000255104, ENSG00000255121, ENSG00000255136, ENSG00000255139, ENSG00000255145, ENSG00000255198, ENSG00000255234, ENSG00000255236,
ENSG00000255254, ENSG00000255292, ENSG00000255339, ENSG00000255432, ENSG00000255439, ENSG00000255508, ENSG00000255513, ENSG00000255517, ENSG00000255568, ENSG00000255663, ENSG00000255835, ENSG00000255838, ENSG00000255872, ENSG00000255921, ENSG00000255966, ENSG00000255992, ENSG00000256007, ENSG00000256028, ENSG00000256030, ENSG00000256073, ENSG00000256083, ENSG00000256100, ENSG00000256108, ENSG00000256206, ENSG00000256377,
ENSG00000256407, ENSG00000256500, ENSG00000256514, ENSG00000256566, ENSG00000256591, ENSG00000256594, ENSG00000256632, ENSG00000256646, ENSG00000256742, ENSG00000256825, ENSG00000256861, ENSG00000256950, ENSG00000256966, ENSG00000256982, ENSG00000257052, ENSG00000257135, ENSG00000257155, ENSG00000257252, ENSG00000257303, ENSG00000257327, ENSG00000257355, ENSG00000257433, ENSG00000257488, ENSG00000257622, ENSG00000257718,
ENSG00000257800, ENSG00000257808, ENSG00000257839, ENSG00000257921, ENSG00000257954, ENSG00000258017, ENSG00000258048, ENSG00000258082, ENSG00000258101, ENSG00000258179, ENSG00000258186, ENSG00000258230, ENSG00000258256, ENSG00000258311, ENSG00000258325, ENSG00000258384, ENSG00000258446, ENSG00000258457, ENSG00000258465, ENSG00000258503, ENSG00000258529, ENSG00000258539, ENSG00000258568, ENSG00000258569, ENSG00000258623,
ENSG00000258633, ENSG00000258653, ENSG00000258655, ENSG00000258658, ENSG00000258674, ENSG00000258677, ENSG00000258691, ENSG00000258704, ENSG00000258728, ENSG00000258748, ENSG00000258754, ENSG00000258790, ENSG00000258793, ENSG00000258881, ENSG00000258924, ENSG00000258934, ENSG00000258957, ENSG00000258982, ENSG00000258989, ENSG00000258999, ENSG00000259003, ENSG00000259053, ENSG00000259060, ENSG00000259066, ENSG00000259080,
ENSG00000259088, ENSG00000259098, ENSG00000259115, ENSG00000259132, ENSG00000259164, ENSG00000259171, ENSG00000259251, ENSG00000259269, ENSG00000259347, ENSG00000259349, ENSG00000259354, ENSG00000259363, ENSG00000259370, ENSG00000259375, ENSG00000259424, ENSG00000259433, ENSG00000259467, ENSG00000259475, ENSG00000259522, ENSG00000259577, ENSG00000259595, ENSG00000259685, ENSG00000259687, ENSG00000259717, ENSG00000259784,
ENSG00000259788, ENSG00000259826, ENSG00000259827, ENSG00000259843, ENSG00000259863, ENSG00000259867, ENSG00000259943, ENSG00000259984, ENSG00000260000, ENSG00000260007, ENSG00000260018, ENSG00000260081, ENSG00000260093, ENSG00000260101, ENSG00000260148, ENSG00000260156, ENSG00000260170, ENSG00000260213, ENSG00000260219, ENSG00000260233, ENSG00000260269, ENSG00000260274, ENSG00000260281, ENSG00000260285, ENSG00000260342,
ENSG00000260352, ENSG00000260404, ENSG00000260411, ENSG00000260430, ENSG00000260475, ENSG00000260488, ENSG00000260493, ENSG00000260498, ENSG00000260519, ENSG00000260526, ENSG00000260537, ENSG00000260565, ENSG00000260572, ENSG00000260608, ENSG00000260624, ENSG00000260641, ENSG00000260657, ENSG00000260669, ENSG00000260678, ENSG00000260729, ENSG00000260735, ENSG00000260742, ENSG00000260774, ENSG00000260778, ENSG00000260806,
ENSG00000260870, ENSG00000260874, ENSG00000260927, ENSG00000260944, ENSG00000260992, ENSG00000261002, ENSG00000261029, ENSG00000261067, ENSG00000261071, ENSG00000261215, ENSG00000261220, ENSG00000261239, ENSG00000261242, ENSG00000261348, ENSG00000261349, ENSG00000261420, ENSG00000261423, ENSG00000261427, ENSG00000261431, ENSG00000261439, ENSG00000261459, ENSG00000261485, ENSG00000261514, ENSG00000261553, ENSG00000261575,
ENSG00000261595, ENSG00000261635, ENSG00000261645, ENSG00000261717, ENSG00000261800, ENSG00000261832, ENSG00000261884, ENSG00000261886, ENSG00000262099, ENSG00000262304, ENSG00000262352, ENSG00000262481, ENSG00000262633, ENSG00000262660, ENSG00000262728, ENSG00000262879, ENSG00000263020, ENSG00000263063, ENSG00000263096, ENSG00000263212, ENSG00000263293, ENSG00000263307, ENSG00000263311, ENSG00000263370, ENSG00000263620,
ENSG00000263627, ENSG00000263682, ENSG00000263809, ENSG00000263873, ENSG00000263884, ENSG00000263917, ENSG00000263934, ENSG00000263963, ENSG00000264070, ENSG00000264148, ENSG00000264187, ENSG00000264300, ENSG00000264545, ENSG00000264668, ENSG00000264772, ENSG00000264860, ENSG00000264920, ENSG00000265008, ENSG00000265257, ENSG00000265342, ENSG00000265818, ENSG00000266036, ENSG00000266050, ENSG00000266202, ENSG00000266673,
ENSG00000266824, ENSG00000266865, ENSG00000266904, ENSG00000266929, ENSG00000266933, ENSG00000266959, ENSG00000266969, ENSG00000267001, ENSG00000267002, ENSG00000267022, ENSG00000267059, ENSG00000267088, ENSG00000267110, ENSG00000267120, ENSG00000267121, ENSG00000267140, ENSG00000267144, ENSG00000267168, ENSG00000267173, ENSG00000267179, ENSG00000267191, ENSG00000267228, ENSG00000267261, ENSG00000267278, ENSG00000267280,
ENSG00000267282, ENSG00000267299, ENSG00000267314, ENSG00000267321, ENSG00000267334, ENSG00000267340, ENSG00000267360, ENSG00000267375, ENSG00000267395, ENSG00000267416, ENSG00000267422, ENSG00000267475, ENSG00000267477, ENSG00000267519, ENSG00000267530, ENSG00000267552, ENSG00000267582, ENSG00000267598, ENSG00000267640, ENSG00000267676, ENSG00000267699, ENSG00000267737, ENSG00000267740, ENSG00000267750, ENSG00000267751,
ENSG00000267764, ENSG00000267778, ENSG00000267800, ENSG00000267852, ENSG00000267858, ENSG00000267905, ENSG00000267952, ENSG00000267980, ENSG00000267986, ENSG00000268061, ENSG00000268083, ENSG00000268107, ENSG00000268133, ENSG00000268173, ENSG00000268186, ENSG00000268230, ENSG00000268266, ENSG00000268279, ENSG00000268364, ENSG00000268400, ENSG00000268614, ENSG00000268643, ENSG00000268744, ENSG00000268750, ENSG00000268784,
ENSG00000268790, ENSG00000268858, ENSG00000268889, ENSG00000269019, ENSG00000269026, ENSG00000269032, ENSG00000269038, ENSG00000269054, ENSG00000269118, ENSG00000269139, ENSG00000269151, ENSG00000269181, ENSG00000269303, ENSG00000269307, ENSG00000269388, ENSG00000269403, ENSG00000269460, ENSG00000269473, ENSG00000269476, ENSG00000269533, ENSG00000269590, ENSG00000269646, ENSG00000269749, ENSG00000269859, ENSG00000269921,
ENSG00000269954, ENSG00000269961, ENSG00000270024, ENSG00000270069, ENSG00000270084, ENSG00000270136, ENSG00000270177, ENSG00000270316, ENSG00000270419, ENSG00000270504, ENSG00000270562, ENSG00000270604, ENSG00000270605, ENSG00000270673, ENSG00000270761, ENSG00000270775, ENSG00000270868, ENSG00000270876, ENSG00000270919, ENSG00000271002, ENSG00000271040, ENSG00000271099, ENSG00000271119, ENSG00000271200, ENSG00000271335,
ENSG00000271361, ENSG00000271380, ENSG00000271395, ENSG00000271414, ENSG00000271474, ENSG00000271490, ENSG00000271538, ENSG00000271576, ENSG00000271680, ENSG00000271741, ENSG00000271784, ENSG00000271853, ENSG00000271855, ENSG00000271857, ENSG00000271888, ENSG00000271918, ENSG00000271938, ENSG00000271949, ENSG00000271980, ENSG00000271991, ENSG00000272057, ENSG00000272081, ENSG00000272086, ENSG00000272104, ENSG00000272145,
ENSG00000272146, ENSG00000272162, ENSG00000272172, ENSG00000272192, ENSG00000272195, ENSG00000272205, ENSG00000272259, ENSG00000272269, ENSG00000272273, ENSG00000272277, ENSG00000272384, ENSG00000272410, ENSG00000272438, ENSG00000272459, ENSG00000272502, ENSG00000272523, ENSG00000272524, ENSG00000272525, ENSG00000272556, ENSG00000272562, ENSG00000272617, ENSG00000272645, ENSG00000272647, ENSG00000272657, ENSG00000272662,
ENSG00000272663, ENSG00000272677, ENSG00000272692, ENSG00000272693, ENSG00000272721, ENSG00000272734, ENSG00000272741, ENSG00000272752, ENSG00000272762, ENSG00000272772, ENSG00000272822, ENSG00000272853, ENSG00000272869, ENSG00000272888, ENSG00000272894, ENSG00000272896, ENSG00000272916, ENSG00000272921, ENSG00000272931, ENSG00000272933, ENSG00000272967, ENSG00000272969, ENSG00000272980, ENSG00000272994, ENSG00000273004,
ENSG00000273015, ENSG00000273025, ENSG00000273049, ENSG00000273062, ENSG00000273084, ENSG00000273088, ENSG00000273106, ENSG00000273129, ENSG00000273154, ENSG00000273155, ENSG00000273184, ENSG00000273189, ENSG00000273217, ENSG00000273249, ENSG00000273269, ENSG00000273270, ENSG00000273297, ENSG00000273299, ENSG00000273331, ENSG00000273341, ENSG00000273345, ENSG00000273432, ENSG00000273472, ENSG00000273537, ENSG00000273571,
ENSG00000273596, ENSG00000273654, ENSG00000273674, ENSG00000273677, ENSG00000273734, ENSG00000273812, ENSG00000274086, ENSG00000274259, ENSG00000274293, ENSG00000274322, ENSG00000274430, ENSG00000274605, ENSG00000274760, ENSG00000274836, ENSG00000274874, ENSG00000274922, ENSG00000275069, ENSG00000275198, ENSG00000275294, ENSG00000275372, ENSG00000275406, ENSG00000275613, ENSG00000275646, ENSG00000275674, ENSG00000275693,
ENSG00000275944, ENSG00000276064, ENSG00000276087, ENSG00000276089, ENSG00000276116, ENSG00000276140, ENSG00000276141, ENSG00000276302, ENSG00000276386, ENSG00000276609, ENSG00000276771, ENSG00000276784, ENSG00000276805, ENSG00000276859, ENSG00000276960, ENSG00000276991, ENSG00000277072, ENSG00000277108, ENSG00000277142, ENSG00000277324, ENSG00000277427, ENSG00000277444, ENSG00000277460, ENSG00000277502, ENSG00000277511,
ENSG00000277524, ENSG00000277572, ENSG00000277599, ENSG00000277602, ENSG00000277732, ENSG00000277782, ENSG00000277830, ENSG00000277922, ENSG00000277957, ENSG00000277981, ENSG00000278013, ENSG00000278050, ENSG00000278077, ENSG00000278106, ENSG00000278144, ENSG00000278180, ENSG00000278773, ENSG00000278822, ENSG00000278922, ENSG00000278952, ENSG00000278953, ENSG00000278982, ENSG00000278986, ENSG00000278999, ENSG00000279029,
ENSG00000279048, ENSG00000279063, ENSG00000279069, ENSG00000279086, ENSG00000279114, ENSG00000279140, ENSG00000279152, ENSG00000279164, ENSG00000279174, ENSG00000279198, ENSG00000279212, ENSG00000279227, ENSG00000279243, ENSG00000279257, ENSG00000279259, ENSG00000279283, ENSG00000279306, ENSG00000279322, ENSG00000279329, ENSG00000279340, ENSG00000279396, ENSG00000279407, ENSG00000279422, ENSG00000279430, ENSG00000279446

Factor: BRCA1 (BRCA1 DNA repair associated)
